Disease: synovial sarcoma
Species: Danio rerio
Database: Alliance of Genome Resources disease annotations
Description: A synovium cancer which develops in the synovial membrane of the joints.
Identifier: DOID:5485
Synonyms: synovial sarcomas; Synovioma; synoviomas
Parent terms: is a sarcoma; is a synovium cancer; is a Connective Tissue Neoplasms
Evidence codes: IEA electronic annotation

Associated genes (3):
- smarcb1a (SWI/SNF related BAF chromatin remodeling complex subunit B1a): marker via orthology, IEA based on SMARCB1 (Hsa)
- ss18 (SS18 subunit of BAF chromatin remodeling complex): implicated via orthology, IEA based on SS18 (Hsa)
- smarcb1b (SWI/SNF related BAF chromatin remodeling complex subunit B1b): marker via orthology, IEA based on SMARCB1 (Hsa)
